Relations of Homo sapiens CDK5RAP1 in curated interaction databases, through Pathway Commons

CDK5RAP1 interacts with AARS2 (BioGRID) [PMID 34079125]; AK4 (BioGRID) [PMID 33961781]; AMACR (BioGRID) [PMID 33961781]; ARID3B (BioGRID) [PMID 33961781]; ARMC8 (IntAct/BioGRID) [PMID 28514442, 33961781]; ATAD3A (IntAct) [PMID 22453275]; AUH (BioGRID) [PMID 32877691]; BAG3 (BioGRID) [PMID 23824909]; C1QBP (BioGRID) [PMID 32877691]; CA6 (BioGRID) [PMID 33961781]; CARNMT1 (IntAct/BioGRID) [PMID 26186194, 28514442, 33961781]; CCT6A (BioGRID) [PMID 35271311]; CDK5 (HPRD) [PMID 11882646]; CDK5R1 (BioGRID/HPRD) [PMID 10915792, 11882646]; CLEC11A (BioGRID) [PMID 33961781]; CLEC16A (BioGRID) [PMID 36538041]; CLPP (BioGRID) [PMID 31056398]; COX8A (BioGRID) [PMID 34079125]; CS (BioGRID) [PMID 34079125]; CUL3 (BioGRID) [PMID 35563538]; EXD2 (BioGRID) [PMID 32877691]; EXOSC3 (BIND/IntAct/BioGRID/HPRD) [PMID 15231747]; EXOSC5 (BIND/IntAct/BioGRID) [PMID 15231747]; FAHD1 (BioGRID) [PMID 33961781]; FAM174A (BioGRID) [PMID 33961781].
CDK5RAP1 interacts with FAM219B (BioGRID) [PMID 33961781]; FKBP5 (BioGRID) [PMID 35271311]; FMOD (BioGRID) [PMID 33961781]; GATD3 (BioGRID) [PMID 32877691]; GCAT (BioGRID) [PMID 33961781]; GFM1 (BioGRID) [PMID 32877691]; GPSM3 (BioGRID) [PMID 33961781]; HDAC2 (BioGRID) [PMID 30737378]; HEXIM2 (BioGRID) [PMID 33961781]; HHIPL1 (BioGRID) [PMID 33961781]; HINT2 (BioGRID) [PMID 32877691]; HNRNPL (BioGRID) [PMID 28611215]; HS1BP3 (BioGRID) [PMID 33961781]; HSCB (BioGRID) [PMID 33957083]; IMMP2L (IntAct/BioGRID) [PMID 31617661]; KCTD17 (BioGRID) [PMID 26186194, 33961781]; KIAA0930 (IntAct/BioGRID) [PMID 28514442, 33961781]; LDLRAD1 (BioGRID) [PMID 33961781]; MAEA (BioGRID) [PMID 33961781]; MATR3 (IntAct/BioGRID) [PMID 28514442, 33961781]; MCUR1 (BioGRID) [PMID 32877691]; METTL17 (BioGRID) [PMID 32877691]; MGST3 (IntAct) [PMID 29568061]; MRM1 (BioGRID) [PMID 29568061, 33961781]; MRM2 (BioGRID) [PMID 33961781].
CDK5RAP1 interacts with MRPL11 (BioGRID) [PMID 32877691]; MRPL58 (BioGRID) [PMID 32877691]; MRPS12 (BioGRID) [PMID 32877691]; MRPS24 (BioGRID) [PMID 33961781]; MRRF (BioGRID) [PMID 32877691]; MTERF3 (BioGRID) [PMID 32877691]; MTG2 (BioGRID) [PMID 32877691]; MTIF2 (BioGRID) [PMID 32877691]; MTRES1 (BioGRID) [PMID 32877691]; MTRF1L (BioGRID) [PMID 32877691]; MTRFR (BioGRID) [PMID 32877691]; NAA38 (BioGRID) [PMID 33961781]; NDUFAF5 (IntAct/BioGRID) [PMID 28514442, 33961781]; NDUFS6 (BioGRID) [PMID 33961781]; NDUFS7 (BioGRID) [PMID 33961781]; NEURL4 (IntAct) [PMID 29426014]; NTAQ1 (BioGRID) [PMID 33961781]; OPTN (BioGRID) [PMID 31723608]; PDHA1 (BioGRID) [PMID 34079125]; PDZK1 (BioGRID) [PMID 28514442, 33961781]; PDZK1P1 (IntAct) [PMID 28514442]; PLA2G10 (IntAct/BioGRID) [PMID 28514442, 33961781]; PLEKHA4 (BioGRID) [PMID 31091453]; PMPCB (BioGRID) [PMID 32877691]; RAB43 (BioGRID) [PMID 33961781].
CDK5RAP1 interacts with RHOG (BioGRID) [PMID 31871319]; RIPK4 (IntAct/BioGRID) [PMID 26972000]; SFTPA2 (BioGRID) [PMID 33961781]; SLURP1 (BioGRID) [PMID 33961781]; SNRNP70 (BioGRID) [PMID 29802200]; SSBP1 (BioGRID) [PMID 32877691]; SSC4D (BioGRID) [PMID 33961781]; TAF1 (BIND) [PMID 12808131]; TBRG4 (BioGRID) [PMID 32877691]; TEFM (BioGRID) [PMID 32877691]; TRIM43 (BioGRID) [PMID 33961781]; TRIM67 (BioGRID) [PMID 36215168]; TRMT61B (IntAct/BioGRID) [PMID 29568061]; TRUB2 (BioGRID) [PMID 32877691]; TSFM (BioGRID) [PMID 32877691]; TUBB (BioGRID) [PMID 33961781]; TUBB2A (BioGRID) [PMID 33961781]; UQCRFS1 (BioGRID) [PMID 33961781]; VASP (BioGRID) [PMID 33961781]; WWP2 (BioGRID) [PMID 25071155]; XRCC5 (IntAct/BioGRID) [PMID 28514442, 33961781]; XRCC6 (IntAct/BioGRID) [PMID 28514442, 33961781]; YARS2 (BioGRID) [PMID 33961781]; YBX1 (BioGRID) [PMID 35271311]; ZMYND19 (IntAct/BioGRID) [PMID 28514442, 33961781].
CDK5RAP1 interacts with ZRANB1 (BioGRID) [PMID 35944360]; ZZEF1 (IntAct/BioGRID) [PMID 28514442].